NUDT16L1 (Homo sapiens): relations recorded in curated interaction databases

NUDT16L1 interacts with APP (BioGRID) [PMID 21832049]; ASXL2 (BioGRID) [PMID 36180891]; ASXL3 (BioGRID) [PMID 36180891]; AURKA (BioGRID) [PMID 32989298]; BMI1 (BioGRID) [PMID 24457600]; CABP2 (IntAct/BioGRID) [PMID 32296183]; CAND1 (IntAct/BioGRID) [PMID 21145461]; CAPZB (BioGRID) [PMID 35271311]; CCNF (BioGRID) [PMID 33729478, 36114006]; CLPP (BioGRID) [PMID 32628020]; COPS5 (IntAct/BioGRID) [PMID 21145461]; CRYAB (IntAct/BioGRID) [PMID 26186194, 28514442, 33961781]; CUL1 (IntAct/BioGRID) [PMID 21145461]; CUL3 (IntAct/BioGRID) [PMID 21145461]; CUL4B (IntAct/BioGRID) [PMID 21145461]; CUL7 (BioGRID) [PMID 24711643]; E2F4 (BioGRID) [PMID 35253629]; ERBB2 (IntAct/BioGRID) [PMID 31980649]; ESR2 (BioGRID) [PMID 29509190]; FBXO38 (BioGRID) [PMID 30804394]; FBXO7 (BioGRID) [PMID 27503909]; GABARAP (IntAct) [PMID 20562859]; HECW2 (BioGRID) [PMID 24163370]; HMGCS1 (BioGRID) [PMID 19953087]; HNRNPF (IntAct/BioGRID) [PMID 32296183].
NUDT16L1 interacts with HNRNPH1 (IntAct/BioGRID) [PMID 32296183, 35271311]; HNRNPH2 (IntAct/BioGRID) [PMID 26496610]; IKZF3 (IntAct/BioGRID) [PMID 32296183]; INCA1 (IntAct/BioGRID) [PMID 32296183]; JUN (IntAct) [PMID 25609649]; KAT6A (BioGRID) [PMID 36180891]; KRT31 (IntAct/BioGRID) [PMID 32296183]; LGALS9 (BioGRID) [PMID 31995728]; LRRK1 (IntAct/BioGRID) [PMID 24947832, 29513927]; MAP1B (BioGRID) [PMID 35777956]; MCM2 (BioGRID) [PMID 25963833]; METTL17 (IntAct/BioGRID) [PMID 32296183]; MIR122 (BioGRID) [PMID 28431233]; MIR128-1 (BioGRID) [PMID 28431233]; MIR128-2 (BioGRID) [PMID 28431233]; MIR138-1 (BioGRID) [PMID 28431233]; MIR141 (BioGRID) [PMID 28431233]; MIR145 (BioGRID) [PMID 28431233]; MIR18B (BioGRID) [PMID 28431233]; MIR200C (BioGRID) [PMID 28431233]; MIR21 (BioGRID) [PMID 28431233]; MIR25 (BioGRID) [PMID 28431233]; MIR31 (BioGRID) [PMID 28431233]; MIR34A (BioGRID) [PMID 28431233]; MIR34B (BioGRID) [PMID 28431233].
NUDT16L1 interacts with MIR363 (BioGRID) [PMID 28431233]; MIR451A (BioGRID) [PMID 28431233]; MIR7-3 (BioGRID) [PMID 28431233]; MIR9-1 (BioGRID) [PMID 28431233]; MIR93 (BioGRID) [PMID 28431233]; MIR98 (BioGRID) [PMID 28431233]; MIRLET7A1 (BioGRID) [PMID 28431233]; MIRLET7A2 (BioGRID) [PMID 28431233]; MIRLET7A3 (BioGRID) [PMID 28431233]; MIRLET7B (BioGRID) [PMID 28431233]; MIRLET7C (BioGRID) [PMID 28431233]; MIRLET7D (BioGRID) [PMID 28431233]; MIRLET7E (BioGRID) [PMID 28431233]; MIRLET7F1 (BioGRID) [PMID 28431233]; MIRLET7F2 (BioGRID) [PMID 28431233]; MIRLET7G (BioGRID) [PMID 28431233]; MIRLET7I (BioGRID) [PMID 28431233]; MYCN (BioGRID) [PMID 35013218]; NEDD4L (BioGRID) [PMID 19953087]; NEDD8 (IntAct/BioGRID) [PMID 21145461]; NEK6 (IntAct/BioGRID) [PMID 32296183]; NEUROG3 (BioGRID) [PMID 33961781]; NR2C2 (BioGRID) [PMID 30463901]; NTAQ1 (IntAct/BioGRID) [PMID 32296183]; NTNG1 (BioGRID) [PMID 33961781].
NUDT16L1 interacts with NUDT16 (IntAct/BioGRID) [PMID 28514442, 31911551, 33961781]; PNMA1 (IntAct/BioGRID) [PMID 25416956]; RAF1 (BioGRID) [PMID 36244648]; RECK (BioGRID) [PMID 32296183]; RIN3 (BioGRID) [PMID 32552912]; RNF2 (BioGRID) [PMID 24457600]; SLC25A12 (BioGRID) [PMID 32877691]; SMARCD1 (IntAct/BioGRID) [PMID 32296183]; SNRNP70 (BioGRID) [PMID 29802200]; SNRPA1 (IntAct/BioGRID) [PMID 30021884]; SOX2 (BioGRID) [PMID 34732716]; TCEAL1 (BioGRID) [PMID 33961781]; TIMM23 (BioGRID) [PMID 33961781]; TP53 (IntAct) [PMID 22653443]; TP53BP1 (IntAct/BioGRID) [PMID 28213517, 28241136, 28514442, 31911551, 33961781]; TRAF2 (IntAct/BioGRID) [PMID 25416956, 32296183]; TRAF4 (IntAct/BioGRID) [PMID 32296183]; TRIM11 (BioGRID) [PMID 34767673]; TRIM31 (BioGRID) [PMID 34650049]; TRIM67 (BioGRID) [PMID 36215168]; TRIM68 (IntAct/BioGRID) [PMID 32296183]; UBA1 (BioGRID) [PMID 35271311]; VEGFB (IntAct/BioGRID) [PMID 26186194, 28514442, 33961781]; ZRANB1 (IntAct/BioGRID) [PMID 32296183].